# chemical compound accumulation: abnormal (FM 4-64 dye)

Organism: Saccharomyces cerevisiae S288C
Source: Saccharomyces Genome Database phenotype annotations

Genes whose perturbation gives this phenotype (3):
- EFM4 (Efm4p): null, classical genetics, accumulates near the plasma membrane in about 45% of cells and near the vacuole in about 55% of cell PMID:19160456
- PHO80 (Pho80p): null, classical genetics PMID:12077337
- PHO85 (cyclin-dependent serine/threonine-protein kinase PHO85): null, classical genetics PMID:12077337

Parent terms: is a chemical compound accumulation: abnormal
